NFE2L1 (NFE2 like bZIP transcription factor 1)
Homo sapiens, ChEA3 tissue library, muscle

Content: genes co-expressed with the factor in samples of this tissue

Co-expressed genes (300):
KIF1C, ILRUN, RNF10, EEF1A2, TADA2B, COQ8A, BIN1, HSPB8, CACNB1, ANKRD23, NEURL1, HIF1AN, MAPT, IPO13, TRIM54, FOXO4, DUSP26, FYCO1, TMOD4, TCAP, MEF2D, STIM1, RXRA, PLPP7, SYNPO,
CBX7, UBAC1, PEX5, SEMA6C, NRDC, UBE2D4, AKAP1, KCNA7, KCNJ11, MYADML2, PROB1, TMEM38A, ARHGEF10L, DCAF8, MAPK12, TRAK1, C19orf47, STAC3, CAMK2B, LRRC20, FBXW4, SETD3, SGCA, PHKG1, RPUSD4,
VPS4A, GYS1, ASB16, CLIC5, SCN1B, MYOZ3, DYRK1B, ASB10, ZNRF1, SCN4A, SHISA4, PYGM, HJV, FEM1A, CAMK2A, MYBPC2, ADSS1, TCEA3, DCAF5, CAND2, USP2, POU6F1, CRAT, OGDH, TNNC2,
SEMA4D, RPL3L, TSPAN7, SMTNL2, DVL1, COX6A2, PACS2, NGRN, C10orf71, ART1, THRA, IMPA2, DNASE1L1, PGM1, CACNG6, CNKSR1, KLHL38, JPH1, ENO3, NOL3, USP19, SMTNL1, KCNS3, PPP1R1A, TEF,
FXYD1, CASTOR3P, ATP2A1, PARVB, KANSL3, ACADVL, ANK1, ZBTB47, MYOZ1, MYLK2, PDK2, CACNG1, UBE2QL1, P2RY2, ST3GAL3, NDRG2, RGMA, KBTBD12, LRRC14B, RORC, CLUH, KCNJ12, C22orf39, CACNA1S, ASB8,
IDH2, ASB2, CUL4A, PRKAG3, DUSP13B, MLLT6, GAMT, UCP3, PIP4K2B, RNF157, PACSIN3, PEBP4, LMOD3, CCDC69, AP3S2, DCAF6, ATP1A2, DENND4B, LDHD, ACADS, CASQ1, TPM2, GPD1, ATP2B2, HAGH,
ZNF592, TRAPPC9, CORO6, CHRNA10, DUSP3, PRKCQ, HADH, FLII, TRIM7, PADI2, EEPD1, SYPL2, AGPAT3, APOBEC2, DNAJB6, FHOD1, RNF123, MAF1, HHATL, TMEM143, FAM53B, NATD1, STK25, CRYAB, SRRD,
SLC25A42, ARHGEF37, CYB5R1, ACHE, PRKN, PPP1R3F, NOP9, ALDH1L1, EHBP1L1, RAF1, MB, ACSS2, KLHL30, MACROD1, DUSP29, PFKM, MKNK2, MBP, PLCD4, SLC24A3, BTBD6, DMTN, CLCN1, STBD1, ALDH5A1,
ZNF76, TMEM233, MLXIP, COBL, TFEB, SGCG, STAT5B, KEAP1, CAP2, ANKRD39, FHL3, TBC1D17, SATB1, CUEDC1, WI2-1896O14.1, RP11-64B16.2, CKM, YWHAG, CPT1B, PPM1B, TOM1, TNNI2, CRY2, SPEG, EPM2A,
MAST2, WDTC1, CLCN4, NMNAT3, CNNM4, PERM1, ALKBH5, FAM220A, TMEM52, ARX, LBX1, PGAM2, SH2B2, RASA4, GID4, RTN2, SLC29A2, CACNA2D3, SRPK3, ACO2, PTP4A3, KCNT1, ANKRD40, ZBTB18, PGPEP1L,
CARNS1, PFKFB1, FITM1, RASA4B, SDHA, PPM1J, HRC, FBXL17, MAOB, TNNT1, SLN, CEP85, EXOC3, MFN2, CIPC, GOT2, HTATSF1, NUDCD3, ADHFE1, TNNT3, DCAF11, GPT2, PPP3CB, RSAD1, DIP2C,
EIF4E3, PLA2G4F, ARAF, FBXO31, PHYH, CMBL, LMO1, RBFOX1, GPR157, PHKA1, LINGO4, COQ9, EPS15L1, DEPTOR, CAMK2G, PRKAR2A, S100A1, SIRT2, AMIGO1, WWP1, RILP, KCMF1, HADHB, FAM78B, AGMAT
